# PMC7202638-pone.0232585.s006.xlsx-Down-regulated-Gene Symbol

Organism: Homo sapiens
Source: Enrichr library Rummagene signatures
Set type: gene sets mined from supplementary tables of open-access papers
Resource: https://rummagene.com/

Labelled down (164):
ACP2, ADD1, ANXA4, APP, ARMC10, ASF1A, ATP5PB, BCAS2, BCKDHA, BGN, BPHL, BRAT1, CD109, CD2BP2, CD81, CDC42EP3, CDC50A, CHGA, CHTOP, CNPY4, CNTN1, COA4, COL18A1, COL1A1, COL1A2,
COL3A1, COL6A1, CTHRC1, CTNNA1, CTNNB1, CTSB, CTSC, CTSD, CTSL, CTSV, DBH, DECR2, DNASE2, ECE1, ECH1, EDIL3, EPHB2, ERP29, FADS2, FAM20B, FASTKD2, FUCA2, FZD7, GAA, GATAD2B,
GBA1, GLG1, GNG5, GNG5B, GNS, GPC1, GPRIN1, GRN, GSTK1, HARS2, HEATR1, IGF2R, IRF2BP2, IRF2BPL, LAMTOR5, LGALS3BP, LGMN, LIN7C, LIPA, LONP1, LRP1, LSAMP, LUM, MAK16, MAN1A1,
MAN2A1, MAN2B1, MAOA, MAX, ME2, MFAP4, MICOS13, MIPEP, MMAB, MME, MOGS, MRPL17, MRPL22, MRPL37, MRPS18A, MTDH, NAGLU, NDUFAF4, NDUFB4, NDUFB9, NENF, NEU1, NOC2L, NOC3L, NPC2,
NPY, NRCAM, NRP1, NT5DC2, NT5E, NUBPL, OAT, OCIAD2, OPA1, PAM, PBXIP1, PCDH10, PCOLCE, PDCD4, PDGFRB, PHB2, PLD3, PLXNB2, PNO1, POLR2A, PPT1, PWP1, RBBP4, RIOX1, RPRD2,
RRM1, RRP1, RTL1, SARS2, SCPEP1, SDF4, SDR39U1, SEC62, SFXN3, SLIT3, SNUPN, SORT1, SSBP2, STOM, SUMF2, SYNPO, SYNPO2, TCAF1, TCF12, TCF4, TIMM8B, TMEM14B, TMEM14C, TMEM14DP, TMEM14EP,
TMEM263, TOR1B, TPBG, TRIM25, TRIP12, TTN, TXNIP, USP48, VASN, VBP1, VPS13C, WASF2, YME1L1, ZMYND8

Study: PMC7202638
